Abnormality of the digestive system
Homo sapiens, Human Phenotype Ontology gene annotations

Identifier: HP:0025031
Parent terms: is a Phenotypic abnormality
Child terms with annotated genes: Abnormal abdomen morphology (913); Abnormality of the abdominal organs (1443); Abnormal abdominal wall morphology (586); Abnormality of the anus (241); Abnormality of the gastrointestinal tract (1887); Abnormality of digestive system physiology (2515); Abnormal digestive system morphology (1092); Digestive system neoplasm (354)
Further genes annotated only to more specific terms: 3145

Genes with this phenotype in their diseases (4):
- ABCB11 (ATP binding cassette subfamily B member 11): Intrahepatic cholestasis of pregnancy (ORPHA:69665, frequent)
- ABCB4 (ATP binding cassette subfamily B member 4): Intrahepatic cholestasis of pregnancy (ORPHA:69665, frequent)
- ATP8B1 (ATPase phospholipid transporting 8B1): Intrahepatic cholestasis of pregnancy (ORPHA:69665, frequent)
- NR1H4 (nuclear receptor subfamily 1 group H member 4): Intrahepatic cholestasis of pregnancy (ORPHA:69665, frequent)
